Gene set: regulation of keratinocyte differentiation
Species: Homo sapiens
Database: Harmonizome dataset GO Biological Process Annotations 2023
Description: Any process that modulates the frequency, rate or extent of keratinocyte differentiation. (Gene Ontology, GO_0045616)
Link: http://amigo.geneontology.org/amigo/term/GO_0045616
Set type: biological process
Association: gene-biological process associations from curated gene annotations
Measurement: association by literature curation

Genes (27):
ZFP36, ZBED2, FOXC1, TRIM16, CYP27B1, ROCK1, NCOA3, NUMA1, PLAAT4, ETV4, ROCK2, MACROH2A2, REG3A, ERRFI1, ZFP36L1, HOXA7, MED1, NME2, ABCA12, SRSF6, SGPP1, GRHL2, MACROH2A1, PRKCH, AQP3,
IL20, REG3G
